# regulation of microglial cell activation

Organism: Macaca mulatta
Source: Gene Ontology annotations
Aspect: biological process
Evidence codes: IEA electronic annotation

Any process that modulates the frequency, rate or extent of microglial cell activation.

Genes annotated directly (2):
- CALHM2 (calcium homeostasis modulator family member 2): involved in, IEA
- SPHK1 (sphingosine kinase 1): involved in, IEA

Further genes annotated to more specific terms (9):
- CST7 (cystatin F)
- GRN (granulin precursor)
- LDLR (low density lipoprotein receptor)
- NR1D1 (nuclear receptor subfamily 1 group D member 1)
- STAP1 (signal transducing adaptor family member 1)
- SYT11 (synaptotagmin 11)
- TAFA3 (TAFA chemokine like family member 3)
- TREM2 (triggering receptor expressed on myeloid cells 2)
- TTBK1 (tau tubulin kinase 1)

Identifier: GO:1903978
Parent terms: is a regulation of macrophage activation; is a regulation of neuroinflammatory response
Regulates: regulates microglial cell activation
Child terms with annotated genes: negative regulation of microglial cell activation (6); positive regulation of microglial cell activation (4)
